# TYROBP

Organism: Homo sapiens
Source: Harmonizome dataset Pathway Commons Protein-Protein Interactions
Set type: interacting protein
Association: protein-protein associations from low-throughput or high-throughput protein-protein interaction data
Measurement: association by data aggregation

TYRO protein tyrosine kinase binding protein. This gene encodes a transmembrane signaling polypeptide which contains an immunoreceptor tyrosine-based activation motif (ITAM) in its cytoplasmic domain. The encoded protein may associate with the killer-cell inhibitory receptor (KIR) family of membrane glycoproteins and may act as an activating signal transduction element. This protein may bind zeta-chain (TCR) associated protein kinase 70kDa (ZAP-70) and spleen tyrosine kinase (SYK) and play a role in signal transduction, bone modeling, brain myelination, and inflammation. Mutations within this gene have been associated with polycystic lipomembranous osteodysplasia with sclerosing leukoencephalopathy (PLOSL), also known as Nasu-Hakola disease. Its putative receptor, triggering receptor expressed on myeloid cells 2 (TREM2), also causes PLOSL. Multiple alternative transcript variants encoding distinct isoforms have been identified for this gene. [provided by RefSeq, Mar 2010] (NCBI Entrez Gene Database, 7305)

Genes (104):
ABI1, ABI2, AKT1, AKT2, AKT3, BAIAP2, BCR, BRK1, BTK, CD247, CD28, CD300E, CD3G, CD80, CD86, CEP43, CLEC5A, CNTRL, CPSF6, CUX1, CYFIP2, FCGR1A, FCGR2A, FCGR3A, FGF1,
FGF10, FGF16, FGF17, FGF18, FGF19, FGF2, FGF20, FGF22, FGF23, FGF3, FGF4, FGF5, FGF6, FGF7, FGF8, FGF9, FGFR1, FGFR1OP2, FGFR2, FGFR3, FGFR4, FYN, GAB1, GAB2, GRAP2,
GRB2, IGHG1, IGHG2, IGHG3, IGHG4, IGKC, IGKV1-5, IGKV4-1, IGLC1, IGLC2, IGLC3, IGLC6, ITK, KIR2DS2, KIR2DS3, KIR3DS1, KL, KLB, KLRC2, KLRC3, KLRC4, KLRD1, KLRK1, LAT, LAT2,
LCK, LCP2, LRRFIP1, MYO18A, NCKAP1, NCR2, PDPK1, PLCG1, PLCG2, RAC1, RHOA, SHC1, SIGLEC14, SIRPB1, SOS1, SYK, TEC, TREM1, TREM2, TRIM24, TXK, VAV1, VAV2, VAV3, WASF1,
WASF2, WASF3, ZAP70, ZMYM2

Link: http://www.ncbi.nlm.nih.gov/gene/7305
